Leydig cells hypoplasia
Homo sapiens, Enrichr library Rare Diseases GeneRIF Gene Lists

Set type: genes associated with a disease
Resource: https://www.ncbi.nlm.nih.gov/gene/about-generif

Genes (15):
LHB, FOXL2, LHCGR, STK11IP, ACACB, FSTL3, IGFBP1, CYP27B1, VIM, ESR1, ACACA, SRA1, NR0B1, MAMLD1, PGR
